Compound: DAMNACANTHAL
Species: Homo sapiens
Database: Probes & Drugs

Targets (9):
- ALDH1A1 (aldehyde dehydrogenase 1 family member A1): biochemical pActivity 5.2
- FFP: biochemical pActivity 4.15
- FTL (ferritin light chain): biochemical pActivity 4.53
- GLA (galactosidase alpha): biochemical pActivity 4.1
- LCK (LCK proto-oncogene, Src family tyrosine kinase): biochemical pActivity 6.99; cellular pActivity 7.77
- LIMK1 (LIM domain kinase 1): biochemical pActivity 6.1; cellular pActivity 6.1
- LIMK2 (LIM domain kinase 2): biochemical pActivity 5.82; cellular pActivity 5.82
- MAPT (microtubule associated protein tau): biochemical pActivity 4.9
- THRB (thyroid hormone receptor beta): biochemical pActivity 4.3
